microRNA set: RNA stabilization (GO:0043489)
Species: Homo sapiens
Database: miEAA, GO Annotations indirect mature

microRNAs (150):
hsa-let-7b-5p hsa-miR-10a-5p hsa-miR-10b-5p hsa-miR-1228-3p hsa-miR-1244 hsa-miR-1273h-5p hsa-miR-1297 hsa-miR-1302 hsa-miR-1304-3p hsa-miR-1343-3p hsa-miR-141-5p hsa-miR-143-3p hsa-miR-149-3p hsa-miR-150-3p hsa-miR-1827 hsa-miR-1910-3p hsa-miR-197-3p hsa-miR-214-5p hsa-miR-216a-5p hsa-miR-222-3p hsa-miR-224-3p hsa-miR-24-3p hsa-miR-2467-3p hsa-miR-26a-5p hsa-miR-26b-5p
hsa-miR-299-5p hsa-miR-301a-3p hsa-miR-30b-3p hsa-miR-30c-1-3p hsa-miR-30c-2-3p hsa-miR-3121-5p hsa-miR-3122 hsa-miR-3149 hsa-miR-3152-5p hsa-miR-3183 hsa-miR-3190-5p hsa-miR-3199 hsa-miR-325 hsa-miR-329-3p hsa-miR-339-5p hsa-miR-3612 hsa-miR-3613-3p hsa-miR-362-3p hsa-miR-365a-5p hsa-miR-365b-5p hsa-miR-3689a-3p hsa-miR-3689b-3p hsa-miR-3689c hsa-miR-3692-3p hsa-miR-371a-5p
hsa-miR-371b-5p hsa-miR-372-5p hsa-miR-373-5p hsa-miR-378g hsa-miR-383-3p hsa-miR-3913-5p hsa-miR-3926 hsa-miR-3941 hsa-miR-411-5p hsa-miR-4259 hsa-miR-4264 hsa-miR-4284 hsa-miR-4298 hsa-miR-4307 hsa-miR-4321 hsa-miR-4421 hsa-miR-4425 hsa-miR-4433a-5p hsa-miR-4433b-5p hsa-miR-4437 hsa-miR-4465 hsa-miR-450a-1-3p hsa-miR-4666a-5p hsa-miR-4670-3p hsa-miR-4674
hsa-miR-4679 hsa-miR-4684-5p hsa-miR-4695-3p hsa-miR-4703-3p hsa-miR-4715-5p hsa-miR-4723-3p hsa-miR-4728-5p hsa-miR-4770 hsa-miR-4772-3p hsa-miR-4774-3p hsa-miR-4786-5p hsa-miR-4789-3p hsa-miR-4794 hsa-miR-4797-3p hsa-miR-510-5p hsa-miR-512-5p hsa-miR-522-3p hsa-miR-545-5p hsa-miR-548c-3p hsa-miR-548s hsa-miR-556-3p hsa-miR-5690 hsa-miR-5699-3p hsa-miR-593-3p hsa-miR-603
hsa-miR-6069 hsa-miR-6083 hsa-miR-6088 hsa-miR-615-3p hsa-miR-616-5p hsa-miR-650 hsa-miR-6504-3p hsa-miR-6511a-5p hsa-miR-6513-3p hsa-miR-6513-5p hsa-miR-6514-3p hsa-miR-664a-5p hsa-miR-6732-3p hsa-miR-6736-3p hsa-miR-6742-3p hsa-miR-6765-3p hsa-miR-6769b-3p hsa-miR-6778-3p hsa-miR-6779-5p hsa-miR-6780a-3p hsa-miR-6780a-5p hsa-miR-6783-3p hsa-miR-6785-5p hsa-miR-6787-3p hsa-miR-6788-5p
hsa-miR-6791-3p hsa-miR-6799-5p hsa-miR-6811-3p hsa-miR-6818-3p hsa-miR-6829-3p hsa-miR-6832-5p hsa-miR-6834-3p hsa-miR-6836-3p hsa-miR-6847-3p hsa-miR-6849-3p hsa-miR-6852-5p hsa-miR-6881-3p hsa-miR-6883-5p hsa-miR-6895-3p hsa-miR-7106-5p hsa-miR-7111-3p hsa-miR-769-3p hsa-miR-769-5p hsa-miR-7846-3p hsa-miR-7977 hsa-miR-8052 hsa-miR-8062 hsa-miR-8485 hsa-miR-887-5p hsa-miR-939-3p
